ZMYND12 (Homo sapiens): relations recorded in MSigDB transcription factor motif sets

ZMYND12 has its expression controlled by ARNT; GATA1; MAX; MYC; RXRA; SREBF1.